# toxic substance binding

Organism: Rattus norvegicus
Source: Gene Ontology annotations
Aspect: molecular function
Evidence codes: IDA direct assay; IEA electronic annotation; IPI physical interaction; ISO sequence orthology; ISS sequence or structural similarity

Binding to a toxic substance, a poisonous substance that causes damage to biological systems.

Genes annotated directly (14):
- Gucy2c (guanylate cyclase 2C): enables, IDA PMID:1701694
- Adgrl1 (adhesion G protein-coupled receptor L1): enables, IPI with UniProtKB:P23631 PMID:9261169
- Gstp1 (glutathione S-transferase pi 1): enables, IPI with (E)-4-hydroxynon-2-enal PMID:11018474
- Gsta4 (glutathione S-transferase alpha 4): enables, IPI with (E)-4-hydroxynon-2-enal PMID:11018474
- Alb (albumin): enables, ISS; ISO
- A4galt (alpha 1,4-galactosyltransferase): enables, ISO
- Ephx2 (epoxide hydrolase 2): enables, ISO
- Ass1 (argininosuccinate synthase 1): enables, IPI with PubChem_Compound:3431 PMID:11083085
- Tmem181 (transmembrane protein 181): enables, IEA; ISO
- Nefh (neurofilament heavy chain): enables, IDA PMID:9221839
- Nefm (neurofilament medium chain): enables, IDA PMID:9221839
- Chrna7 (cholinergic receptor nicotinic alpha 7 subunit): enables, ISO
- Phax (phosphorylated adaptor for RNA export): enables, IPI with PubChem_Compound:104826 PMID:8015392
- Ahr (aryl hydrocarbon receptor): enables, IDA PMID:18938125

Identifier: GO:0015643
Parent terms: is a binding
